Organism: Danio rerio
Source: Gene Ontology annotations
Aspect: molecular function
Evidence codes: IBA biological aspect of ancestor; IEA electronic annotation; IGI genetic interaction; ISS sequence or structural similarity

Genes annotated directly (5):
- kmt5ab (lysine methyltransferase 5Ab): enables, IEA; IBA
- smyd5 (SMYD family member 5): enables, IEA; ISS; IBA
- kmt5b (lysine methyltransferase 5B): enables, IGI with ZFIN:ZDB-MRPHLNO-120424-3, ZFIN:ZDB-MRPHLNO-120424-4 PMID:22398447; IEA; ISS; IBA
- kmt5c (lysine methyltransferase 5C): enables, IGI with ZFIN:ZDB-MRPHLNO-120424-3, ZFIN:ZDB-MRPHLNO-120424-4 PMID:22398447; IEA
- kmt5aa (lysine methyltransferase 5Aa): enables, IEA; IBA

Further genes annotated to more specific terms (2):
prdm6, prdm9

GO term: histone H4K20 methyltransferase activity
Catalysis of the reaction: S-adenosyl-L-methionine + histone H4 L-lysine (position 20) = S-adenosyl-L-homocysteine + histone H4 N6-methyl-L-lysine (position 20). This reaction is the addition of a methyl group to the lysine residue at position 20 of the histone H4 protein.
Identifier: GO:0042799
Synonyms: histone H4 lysine 20-specific methyltransferase activity; histone H4K20 methylation; histone lysine N-methyltransferase activity (H4-K20 specific); histone methylase activity (H4-K20 specific); histone methyltransferase activity (H4-K20 specific); histone-H4K20 methyltransferase activity
Parent terms: is a protein-lysine N-methyltransferase activity; is a histone H4 methyltransferase activity
Child terms with annotated genes: histone H4K20me methyltransferase activity (3); histone H4K20 trimethyltransferase activity (1); histone H4K20 monomethyltransferase activity (6)
